Organism: Xenopus tropicalis
Source: Gene Ontology annotations
Aspect: molecular function
Evidence codes: IBA biological aspect of ancestor; IEA electronic annotation

Genes annotated directly (1):
- lcat (lecithin-cholesterol acyltransferase): enables, IEA; IBA

GO term: phosphatidylcholine-sterol O-acyltransferase activity
Catalysis of the reaction: phosphatidylcholine + a sterol = a sterol ester + 1-acylglycerophosphocholine.
Identifier: GO:0004607
Parent terms: is a acyltransferase activity, transferring groups other than amino-acyl groups
